# ZNF397 (zinc finger protein 397)

Organism: Homo sapiens
Source: ChEA3 tissue library, upper GI
Content: genes co-expressed with the factor in samples of this tissue

Co-expressed genes (300):
PCDHB1, ZNF26, RIC8B, AC006509.7, SCIN, CACNA1A, PRRG3, SYT14, GPM6A, ZNF268, PPM1N, SLC2A4, RP11-93O17.2, FADS3, LCMT2, MYOG, SDC3, SHOX, SLC3A1, TTC39C, DCD, MIA2, GCNT4, TRIM41, TPH1,
PLD5, PLEKHA3, PPARA, RP11-290O12.1, SCYL3, NABP1, WIPF3, SRGAP1, OSBPL6, RP11-179A10.2, ME2, NTNG1, HEPACAM, ZNF280B, SLC60A2P1, TMEM106B, TRABD2A, ZNF70, SLC30A7, NR6A1, BICC1, KLLN, MIXL1, SPATA17, PCDHGA10,
SLC13A5, GTF2IP13, RP11-229P13.2, RP11-484L7.1, RP5-994D16.11, RP11-325O24.5, ARHGEF26, CTD-2062F14.2, NPM1P40, SULT1A1, ARID3A, HMGN1P14, PLCE1, PARD6B, ZNHIT1, USP8, GABBR2, PCNX2, MSR1, PRCP, GBP1P1, APOOL, GRIN2A, RIT1, RP11-617J18.1,
RP11-354K4.1, SLX4IP, ZBTB20, L2HGDH, CDIN1, KLHL34, SPATA4, ADAM17, PGBD4, SINHCAFP3, AVL9, ZNF414, ATAD3C, FAM107A, RP11-154D6.2, CARD8, CCNI2, TTC19, RP11-628J14.1, RP11-694O4.1, ZNF426, LRTM1, USF1, SENP5, KCNJ3,
OR9Q1, PLA2G4C, WDR43, AC008810.1, AL135745.1, RNASEH2B, GDPGP1, MMAB, HS3ST1, GIGYF1, UBE2W, CADPS, CRB1, RDH11, IREB2, CHST12, SIX3, YIPF4, SLITRK2, RPSAP48, PTEN, MAFF, EYA1, RP11-38O23.4, GSTM3,
HNRNPA1P54, AC000367.1, DPPA4, RP11-217O12.1, CPEB1, RP11-24B13.2, TTC39B, BTN3A2, RP5-928E24.4, MIMS1, TIMM50, CTD-2299E8.1, FBXL18, FGF8, RPGRIP1, BAP1, AC109486.1, COX7B, LMOD3, MTHFD2P1, RIC3, ZNF7, SRSF6, TFDP2, ZNF688,
FOXP1, CAMK2B, CDH6, MACC1, CNNM2, TMTC3, RP11-113I24.1, GJD2, GMFB, SENP7, MIX23, ZNF83, ESRRB, BROX, HS3ST3B1, NMD3, NEUROD2, PDGFA, BMPR1B, HTATSF1P1, KAT7, MTO1, SRGAP2B, ZNF100, CHST5,
UGT2B11, ZNF302, UBXN6, PTGIR, RPS3AP46, TNRC6B, ANKRD1, CHMP3, RP3-455H14.1, HSPA4, BTBD7P1, RP13-93L13.2, NCALD, APOBEC3D, NOG, BCDIN3D, GPR85, SOCS2, PIAS2, MLLT3, DPP6, SCAND2P, ZSWIM1, BTBD9, EMX2,
FGF12, CNTLN, SOX11, B3GAT2, ADH6, PLA2R1, CNKSR2, ITGAX, ATP5F1A, RBM22P2, NKX3-1, EFR3B, LRRC69, DCUN1D3, ZNF557, TULP4, ZNF121, TNFRSF13C, RP11-480O10.2, PSMB9, SLC24A2, FGF23, SLITRK4, MTND1P23, SAG,
MRPS23, ASB8, CD47, SPG7, AC008914.1, SENP2, IL5RA, GPR35, COL8A1, FBXO33, EEF1A1P31, RGS12, RAD51C, OPHN1, SSH1, ASB3, KANK1, MAEA, MAST4, PDK1, LMO3, RILPL1, ZBTB8B, ORC6, CYP46A1,
RP11-22C8.1, UBTFL9, RP4-569D19.5, RP11-358L22.2, RAD52, PCDHA5, TMEM212, FAM124A, TTC7B, LYPD4, RNF152, RGS16, ZNF527, REX1BD, PA2G4P1, SFI1, BAG4, FBXO15, RAD54L2, GTF2H5, ERCC4, CPB1, NAALADL2, USP28, ZC3H11D,
C2CD3, ANK3, RPS14P4, SEZ6, TRIM72, UBE2D4, PAX5, WDPCP, CFAP69, FCRL5, DSEL, WNT3, SCLY, BZW1, SNRPBP1, FSIP2, XAF1, RP11-334E6.2, PPM1K, KIAA1210, MAB21L3, CYP4F9P, CLN5, AF111168.1, SPTLC3
